split hand-foot malformation 1
Rattus norvegicus, Alliance of Genome Resources disease annotations

A split-hand/foot malformation that has material basis in contiguous gene mutations caused by deletion, duplication, or rearrangement of chromosome 7q21.3 involving the DSS1, DLX5, and DLX6 genes and possible regulatory elements in the region.

Identifier: DOID:0090021
Synonyms: DLX6-RELATED CONDITION; SHFD1; SHFM1; SHSF1; split-hand/foot malformation 1 with or without deafness; split hand foot deformity 1
Parent terms: is a autosomal dominant disease; is a split hand-foot malformation
Evidence codes: IEA electronic annotation

Associated genes (2):
- Dlx6 (distal-less homeobox 6): implicated via orthology, IEA based on Dlx6 (Mmu)
- Dlx5 (distal-less homeobox 5): implicated via orthology, IEA based on DLX5 (Hsa), Dlx5 (Mmu)
